Gene set: TRIM4
Species: Homo sapiens
Database: Harmonizome dataset Pathway Commons Protein-Protein Interactions
Description: tripartite motif containing 4. The protein encoded by this gene is a member of the tripartite motif (TRIM) family. The TRIM motif includes three zinc-binding domains, a RING, a B-box type 1 and a B-box type 2, and a coiled-coil region. The protein localizes to cytoplasmic bodies. Its function has not been identified. Alternatively spliced transcript variants that encode different isoforms have been described.[provided by RefSeq, Jul 2010] (NCBI Entrez Gene Database, 89122)
Link: http://www.ncbi.nlm.nih.gov/gene/89122
Set type: interacting protein
Association: protein-protein associations from low-throughput or high-throughput protein-protein interaction data
Measurement: association by data aggregation

Genes (6):
- HNF4A (hepatocyte nuclear factor 4 alpha)
- MDM2 (MDM2 proto-oncogene)
- SUMO1 (small ubiquitin like modifier 1)
- TRIM41 (tripartite motif containing 41)
- UBC (ubiquitin C)
- UBD (ubiquitin like modifier D)
